Organism: Schizosaccharomyces pombe
Source: PomBase single-locus phenotype annotations

Genes whose perturbation gives this phenotype (1):
- tor1 (TORC2 serine/threonine protein kinase Tor1): tor1-S1834R (amino_acid_mutation, Not assayed or wild type, reporter gene assay) PMID:15466417; tor1-S1834E (amino_acid_mutation, Not assayed or wild type, reporter gene assay) PMID:15466417

Further genes annotated to more specific terms (1):
ptc4

Phenotype: abolished protein-protein interaction during cellular response to rapamycin
A molecular function phenotype in which the binding of one protein to another does not occur during a cellular response to rapamycin. The relevant proteins may include the one encoded by the mutated gene, or may both be encoded by different genes.
Identifier: FYPO:0003425
Synonyms: abolished protein binding during cellular response to rapamycin; protein-protein interaction abolished during cellular response to rapamycin
Parent terms: is a abolished protein-protein interaction
Child terms with annotated genes: abolished protein-protein interaction during cellular response to hydrogen peroxide (1)
